# H3K27me3_CD4 Memory Primary Cells

Organism: Homo sapiens
Source: Harmonizome dataset Roadmap Epigenomics Histone Modification Site Profiles
Set type: histone modification site profile
Association: gene-histone modification site profile associations by modification of histone near gene in cell or tissue
Measurement: histone DNA-binding by ChIP-seq

Genes (773):
CCDC81, RDH13, LMOD1, ADH1A, C12orf42, OXGR1, AHNAK2, SNX22, NECTIN1, ANK1, PALM3, RBP1, NWD2, TMEM51, EPO, TIMP3, PLLP, SP8, PLAC9, HCN2, NTNG1, LRRN2, TCF7L1, BAIAP3, ADGRB3,
PSEN2, COL13A1, NOXO1, ASCL2, OCLN, OR2AT4, LEF1, PNPLA3, SMO, MGAT5B, NOS1AP, CHSY3, CRACD, LARGE1, HTR2A, SNCA, NID1, SPRY2, SOWAHB, WNT3A, KCNJ15, RHBG, LTBR, LATS2, PLA2G7,
MT3, KCNA4, NFASC, SHC2, WWC2-AS2, CD300E, TBXT, TCF15, MAST4, NPM2, BMAL2, DKK1, MYCN, PALM, ANKS1B, PROS1, DOC2B, ZEB2, HPGD, GAD2, SNAP91, MGAT3, DLL4, CLXN, CELSR3,
TMEM74, LRRIQ4, ACTC1, AQP5, CYP26A1, ERC2, PRKCG, ADGRA3, ASCL1, SEMA3F, LGALS13, GMPR, IL20RA, GJA10, AK4, MIR199B, KRT83, LGI2, GRIN3B, ERRFI1, FEZF2, FOSL1, PAK6-AS1, MIR4803, IGSF9,
ODAD2, KCNS3, ITIH5, GSTA7P, RARB, IRAK3, CADM2, ELMOD1, SCUBE1, DELEC1, PDGFC, FCRL2, SHISA9, MIR198, FAM47E-STBD1, ISM1, AHSG, TNFRSF10C, FSTL1, DNER, ATP1A2, SEMA5B, SPSB4, FRMD4B, RASD2,
CCBE1, RPP25, NEO1, CBS, CLDN7, EMILIN3, MS4A8, RGS7BP, TTYH1, PAPOLB, SNCAIP, MIR193B, MIR1260A, LOC729911, CCDC85A, EVA1A, LRRC2, NOVA2, C9orf50, AKAP12, DEFA10P, OAF, INHBA, FBLIM1, EBF3,
PDGFRA, PLCXD3, NPVF, PPP1R3C, SDC2, GJB6, PLPP2, GPR161, HCRTR1, GCM2, DMRT3, PLPP3, GAL, TBC1D9, CAMK1G, FBLN1, SYT7, SLCO2A1, CDCA7, KLRG2, TUBA8, TMEM38B, VEGFA, SUN3, KRT28,
CNR1, FGF17, CHRNA7, PRLHR, MATN3, PDE3A, SNAP25, ART5, KL, MALL, TFPI2, BCL2L2, SNAI2, RASAL2, NCMAP, TF, YBX3P1, ADAMTS18, MARCHF11, SLC6A15, OR1L1, KCNA1, GRTP1, RBM24, MIR124-3,
BACE1, GABRR3, PKDREJ, CERKL, P2RY13, NEBL, SLC4A3, NEUROG3, ZC3H12C, LRAT, SLC16A10, CLMP, GASK1A, COLCA1, GSC2, DCBLD1, OPRD1, LARP6, EPHB4, RAB3IL1, LGI1, GAS2, KANK4, HAP1, LBX2,
VSTM2L, FOXP4, BAIAP2L1, CPNE6, MIR9-1HG, PTPRO, ZFR2, GGTA1P, EPN3, LYPD5, COXFA4L2, TMEM132A, NPFFR1, PCDHB8, PAM, ST6GALNAC2, CNRIP1, ZFHX3, ZIC1, GPR12, MIXL1, CLMN, FMO6P, COL17A1, IGSF21,
HCK, RBM11, TMEM235, OTOA, DACT1, CLSTN2, NKD2, VMO1, DRD4, NPHS2, CACNA1D, PITPNM3, KCNK1, KRTAP5-5, GRM1, TMEM277P, OLFML1, NMS, MMP24, KLK3, LHFPL3, TMEM151A, PAX9, NPR1, IGFBP7,
LOC100507346, VLDLR, SLC4A4, NMBR, PYDC1, LOXL4, LILRB2, RAMP2, CLEC4F, LOC100129620, FEZ1, MYOM2, PTPRB, MS4A2, ZNF804B, NEK5, ELAVL3, AKAIN1, PLD1, SLC15A1, LAMB1, ANKRD45, C1orf116, UGT8, LINC02872,
GULP1, WDR17, CA14, ATP8B5P, CPLX2, FBXO17, GEM, TOX2, SPMIP2, SYDE1, IHH, GLIPR1L1, MIR4325, MARVELD3, NTF3, CACNA1G, SPP1, GFPT2, TCERG1L, ARSI, C11orf87, ALX1, HLA-L, SPATA42, CCKBR,
SLC12A8, B4GALT6, ARHGEF10L, ANXA3, B3GALT5, SLC9A4, LRIT2, PEX5L, DNAJC6, GRIA4, TMC7, HS3ST3A1, ADCY1, ELOVL7, KCTD8, ZCCHC12, GPM6B, LINC00111, SHROOM3, RPRM, PCOLCE2, HECW2, TMEM51-AS1, ADAMTS2, EFEMP1,
SACS, PPP1R1B, FAM171A2, GRP, ACP7, NFE2, RTKN, MAL2, SIX6, PTCHD3, HS3ST1, HUNK, EMILIN2, FBLN2, GALNT16, LOC200726, LINC00472, OLR1, LMO2, PLD5, LINC00475, CYP2S1, IFNA6, LY6H, TTC9B,
CNTN2, RBPMS2, FGFR2, BEGAIN, NPY2R, ARHGEF37, FAM222A, CCK, CPNE4, CD1B, ACCSL, DRAXIN, CCL2, TNRC18, PCDHGC4, C2CD4A, COLGALT2, SHISAL2B, LRP3, P4HA2, TMEM220, KCNJ2, C1QTNF4, DOC2A, KLHL35,
NRP2, RORA, NKAIN2, CBX2, KLK8, PCDH1, JUP, PRSS35, VN1R10P, TMEM108, ST6GALNAC5, KCNF1, SEZ6L, ADAM30, TNFRSF11A, BSPRY, MGC27382, ESRRG, WNT5A, CCDC184, SOX1, PALMD, CD1D, AMOTL2, VSNL1,
CXCL14, GOLM1, TAFA3, STK32A, FBXL2, BMERB1, TSPAN33, C2CD4C, LOC157273, PAX3, OR52E6, WNT7B, PGAP4, PDLIM3, OVOL2, SEMA3C, PCDHAC1, ZEB2-AS1, TMEM130, SLC9A2, CLDN11, BEND6, RHOB, GJA4, CALB1,
CLCN4, PTGIS, PDGFD, LOC148709, HTR1E, RGS6, LOC285768, MTUS1, BICC1, TCF24, RXRG, C4orf36, NXPH3, IL18, MAK, FGF3, POU6F2, CAMSAP3, NODAL, YAP1, CACNB4, GDF7, F2R, TRPC4, BCAN,
HFM1, NKX2-4, RNF150, GALR1, EVC, SOX13, KCNJ6, SORCS3, KLF15, MAGI2-AS3, CAVIN2, OR14I1, ALDH1A3, HOMER3, HAS2, SLC7A14, CHRNA3, MMP28, SLC7A2, TAC1, SLC22A15, ATP8B1, COBL, LCA5, STXBP5L,
CIITA, IL20, SMAD9, FETUB, GFI1B, OR5H15, BMI1, B3GAT1, GARIN1B, FHOD3, MC5R, GRIK1, ZNF454, PLEKHD1, VWA5B2, ATRNL1, KCNH2, EFNB3, MAFB, MIR133B, SHISA4, ADH1B, RAMP1, VWA1, CARMIL3,
C1QTNF2, LIN28A, FAP, AKNAD1, GREM1, ID1, GREM2, PKP2, ARFGEF3, UGT3A2, ANKRD18B, M1AP, LIMCH1, ETNPPL, PID1, CNFN, KLF14, PTCH1, MOB3B, TMEM266, SLC37A2, ERICH3, LAMC3, NPPB, CTNNA3,
CD70, ALPL, ATOH7, DOK5, SLC22A4, CHDH, CBFA2T3, TMEM144, HTRA3, GIPC2, CYP24A1, CCDC39, SFTA1P, DAB2, GAREM2, PACSIN1, GOLIM4, CAP2, C1S, MIR574, PLOD2, L3MBTL4, MIR503, HAS3, FAM114A1,
SEC14L3, NEUROG2, WWC2, FMO1, KANK1, FAM186B, CASKIN1, SLC32A1, PSD2, PCDH9, PCDH17, OR2D3, TFAP2C, TMPRSS2, FAM78B, LOC100507389, SCUBE2, GPRC5B, CCDC140, ZBBX, AHCY, CHRNB2, C2CD4B, ZBTB7C, RGS7,
KREMEN2, GJD2, P3H3, DPF3, MIR3650, MIR3150B, ARK2C, ELAVL2, MYO7B, MSRB3, NRG2, JPH2, ROCK1P1, BEND5, OC90, LPCAT2, FBXO16, PON3, BOK, TAL1, LOC284395, MAD2L2, HAAO, CIMIP6, MARK2P9,
GLYATL1, KCNB1, MGLL, CEACAM18, KCNG3, KIF13A, KIRREL3, PSKH2, FGF23, CACNB2, PLK5, ACHE, PRECSIT, COL9A3, ZNF804A, TNFRSF11B, ACSM4, IGDCC3, FNDC1, SIAH3, LMOD2, SLC6A11, UPK3A, TLL1, SLC1A3,
SDC1, MIR184, FHIP1A, SLC30A3, CFAP95, GNAS, KCNK12, RASGEF1C, PCDHGB1, CREG2, FLJ16779, TCHHL1, FOXI3, CPVL, SP5, NSUN7, PABPC3, MIR125B1, MGC45800, NPNT, TLL2, IL23R, SYT14, RAET1L, SNORD113-7,
MIR190B, GHR, BEAN1, BLK, PCDH10, SULF2, SRGAP1, SLC35D3, WNT7A, GAREM1, KCNK3, CHST3, KCNMB4, HOXB8, IGDCC4, PODXL, OR4K2, PCA3, TSPAN11, VSTM2A, MIR4783, TGM2, DKKL1, CLEC2L, MIR3150A,
P2RY6, MYT1, AADAT, DEFB127, CCDC170, TMEM196, HIF3A, AMER3, PPP1R1A, ITGB5, DRD1, PROM1, CMTM2, GPRC5C, SEC14L5, MYH11, IZUMO1, VWA2, LINC00574, RAB6D, TMEM179, CIMIP4, IFNA16, MEX3A, MIR424,
SCT, GRIN1, CGREF1, CALD1, GALNT9, OR2F1, OTOP1, KSR2, RTN1, ST3GAL6, ADAM11, SPECC1, ZYG11A, ELN, LINC03042, OR1J1, BCL2L2-PABPN1, VWA3B, POU3F3, AVPR1A, KRT222, DZIP1, NOS1, SELENOV, FERMT2,
ATP8A2, CYP27A1, GSX2, TMEM145, SNORD114-22, SOX4, GUCY1B2, SDC3, SLC22A17, CABP7, BCRP2, SSTR2, CA13, CTHRC1, SNORD114-23, PDPN, NOTO, ADRA1A, KIAA1755, LYN, TPM3, ADAMTS8, PCDHB18P
